GO term: spermine catabolic process
Species: Bos taurus
Database: Gene Ontology annotations
Description: The chemical reactions and pathways resulting in the breakdown of spermine, a polybasic amine found in human sperm, in ribosomes and in some viruses and involved in nucleic acid packaging.
Identifier: GO:0046208
Synonyms: spermine breakdown; spermine catabolism; spermine degradation
Parent terms: is a polyamine catabolic process; is a spermine metabolic process
Aspect: biological process
Evidence codes: IBA biological aspect of ancestor; IEA electronic annotation

Genes annotated directly (2):
- SMOX (spermine oxidase): involved in, IBA; IEA
- PAOX (polyamine oxidase): involved in, IEA
